Organism: Danio rerio
Source: Gene Ontology annotations
Aspect: biological process
Further genes annotated only to more specific terms: 374
Evidence codes: IBA biological aspect of ancestor; IEA electronic annotation; IEP expression pattern; IGI genetic interaction; IMP mutant phenotype; NAS non-traceable author statement

Genes annotated directly (8):
- tbpl1 (TBP-like 1): involved in, IMP PMID:11250159
- etv4 (ETS variant transcription factor 4): involved in, NAS PMID:9671318
- pax1b (paired box 1b): involved in, IBA
- fbln1 (fibulin 1): acts upstream of or within, IEP PMID:27747431
- tp53 (tumor protein p53): acts upstream of or within, IGI with ZFIN:ZDB-GENO-230928-3 PMID:35042909
- notch1a (notch receptor 1a): involved in, IEA
- brca2 (BRCA2 DNA repair associated): acts upstream of or within, IGI with ZFIN:ZDB-GENO-230928-3 PMID:35042909
- tbpl2 (TATA box binding protein like 2): involved in, IMP PMID:18046332

GO term: embryo development ending in birth or egg hatching
The process whose specific outcome is the progression of an embryo over time, from zygote formation until the end of the embryonic life stage. The end of the embryonic life stage is organism-specific and may be somewhat arbitrary; for mammals it is usually considered to be birth, for insects the hatching of the first instar larva from the eggshell.
Identifier: GO:0009792
Parent terms: is a embryo development; is a animal gross anatomical part developmental process
Child terms with annotated genes: chordate embryonic development (374); fetal process involved in parturition (2)
